Organism: Homo sapiens
Source: Enrichr library Rare Diseases AutoRIF ARCHS4 Predictions
Set type: genes associated with a disease
Resource: https://amp.pharm.mssm.edu/geneshot/

Genes (200):
PDGFRB, ZC3H12A, SLC4A2, GAS1, ATN1, EFEMP2, EPAS1, DRAM1, LTBP3, ADGRA2, GPC1, SELENON, RAB12, TANC1, ARHGEF11, LAMB1, BCL9L, KANK2, ARHGEF17, KIRREL1, GRAMD1A, SGSH, SASH1, SCARF2, NDST1,
SOCS3, CENPB, SORBS3, MAFK, PLXNA1, FOSL2, TSPAN4, LATS2, ABCC1, NUCB1, RBMS1, RPS6KA2, MXRA8, EVC, PTPN14, IER3, SEC61A1, GRN, PFKFB3, BMP1, NCKAP5L, SPSB1, PLXNB2, EHD2, FNDC3B,
DAPK3, ICAM1, SYDE1, DENND5A, PDGFB, TIMP2, PHLDB1, SPHK1, GNS, ZC3H7B, SDC3, CEBPB, ACVRL1, INF2, ITGB5, NOTCH3, ETV3, RRBP1, SBNO2, GRINA, TTYH3, MAN2B1, VASN, NIBAN2, COL4A2,
TMEM127, NFIC, FLNA, TSPAN9, LAMP1, CD93, BCAR1, JCAD, SNX9, METRNL, SDF4, HTRA1, GPR35, ANGPTL2, FKBP10, TNS2, COL6A2, PIEZO1, HSPG2, AKT1, UAP1L1, ARHGAP31, RHOB, SRC, PARVA,
MCAM, ENG, RHBDF1, CDC42EP1, SMTN, CNOT12, PIM3, CYFIP1, CDC42BPB, SKI, SSH1, MARVELD1, SCAF1, CLCN7, FAM20C, ERF, MAPKAPK2, PLEKHM2, MGAT1, COL18A1, LAMA4, INPPL1, TAOK2, LIMS2, SMAD7,
MYO9B, NID1, SUPT6H, MYO1C, GAA, ABCD1, TPM4, FSCN1, PXDN, MMP14, PTK7, LRP1, HEG1, ZFYVE26, SEPTIN9, MAVS, PXDC1, INTS1, LZTS2, CD151, DVL3, FURIN, NCOR2, DOT1L, NOTCH2,
ECE1, ACTN1, CIC, ARHGEF10, AEBP1, COL16A1, EMP1, CHPF2, PLXND1, PHRF1, NECTIN2, LAMC1, CITED2, MAPKBP1, SLC12A4, LTBP2, CRTAP, LAMB2, CKAP4, PPARD, PLOD3, NABP1, SIRPA, EMILIN2, TRIP10,
MYH9, EMILIN1, MAP3K6, MICALL1, NRP2, PLOD1, SH3PXD2B, FMNL3, SH3PXD2A, TNS3, MRC2, MMP19, ITPRIPL2, EPHB4, ABL1, LHFPL2, TNRC18, SERPINH1, CD276, COL6A1, ADAMTS7, SNX33, EVA1B, CTSZ, CD81

Gene set: Anonychia-onychodystrophy with hypoplasia or absence of distal phalanges
